Relations of Homo sapiens OXSM in curated interaction databases, through Pathway Commons

OXSM interacts with AARS2 (BioGRID) [PMID 34079125]; ANLN (BioGRID) [PMID 33961781]; APP (BioGRID) [PMID 21832049]; ATF6B (IntAct/BioGRID) [PMID 26186194, 28514442]; CASQ2 (BioGRID) [PMID 33961781]; CHRNA7 (BioGRID) [PMID 33961781]; CLPP (BioGRID) [PMID 32628020]; CS (BioGRID) [PMID 34079125]; DBF4B (BioGRID) [PMID 33961781]; DHRS4 (BioGRID) [PMID 26344197]; DNAAF4 (BioGRID) [PMID 33961781]; DNAJB6 (BioGRID) [PMID 33961781]; FAM81B (BioGRID) [PMID 33961781]; GTF2B (IntAct/BioGRID) [PMID 26186194, 28514442]; HNRNPM (BioGRID) [PMID 27684187]; LARS1 (BioGRID) [PMID 27684187]; LYRM2 (IntAct/BioGRID) [PMID 28514442, 33961781]; MGST3 (IntAct) [PMID 29568061]; MRM1 (BioGRID) [PMID 29568061]; NDUFAB1 (IntAct/BioGRID) [PMID 26186194, 28514442, 33961781]; NEK4 (IntAct/BioGRID) [PMID 25798074]; NR0B2 (BioGRID) [PMID 33961781]; NUDT13 (BioGRID) [PMID 33961781]; PDHA1 (BioGRID) [PMID 34079125]; PDK1 (IntAct/BioGRID) [PMID 29568061].
OXSM interacts with SERBP1 (BioGRID) [PMID 33961781]; SOX2 (IntAct/BioGRID) [PMID 26186194, 28514442]; TMEM184A (BioGRID) [PMID 33961781]; TRIM67 (BioGRID) [PMID 36215168]; VAMP4 (IntAct/BioGRID) [PMID 28514442].